Organism: Homo sapiens
Source: Harmonizome dataset HMDB Metabolites of Enzymes
Set type: metabolite
Association: protein-metabolite associations by manual literature curation
Measurement: association by literature curation

Genes (34):
- APOE (apolipoprotein E)
- LIPC (lipase C, hepatic type)
- LIPA (lipase A, lysosomal acid type)
- P4HB (prolyl 4-hydroxylase subunit beta)
- CEL (carboxyl ester lipase)
- SLC27A1 (solute carrier family 27 member 1)
- CPT1B (carnitine palmitoyltransferase 1B)
- APOA1 (apolipoprotein A1)
- CES1 (carboxylesterase 1)
- MOGAT1 (monoacylglycerol O-acyltransferase 1)
- DGAT1 (diacylglycerol O-acyltransferase 1)
- DGAT2 (diacylglycerol O-acyltransferase 2)
- APOC3 (apolipoprotein C3)
- LIPG (lipase G, endothelial type)
- CD36 (CD36 molecule (CD36 blood group))
- APOB (apolipoprotein B)
- PNLIPRP2 (pancreatic lipase related protein 2 (gene/pseudogene))
- MGLL (monoglyceride lipase)
- MOGAT3 (monoacylglycerol O-acyltransferase 3)
- LIPE (lipase E, hormone sensitive type)
- LIPF (lipase F, gastric type)
- PNPLA4 (patatin like domain 4, phospholipase and triacylglycerol lipase)
- CETP (cholesteryl ester transfer protein)
- PNLIPRP1 (pancreatic lipase related protein 1)
- LPL (lipoprotein lipase)
- APOA4 (apolipoprotein A4)
- CPT1A (carnitine palmitoyltransferase 1A)
- MTTP (microsomal triglyceride transfer protein)
- CPT2 (carnitine palmitoyltransferase 2)
- PNLIP (pancreatic lipase)
- APOA5 (apolipoprotein A5)
- PNPLA3 (patatin like domain 3, 1-acylglycerol-3-phosphate O-acyltransferase)
- MOGAT2 (monoacylglycerol O-acyltransferase 2)
- PLB1 (phospholipase B1)

Set: TG(18:1(9Z)/20:4(8Z,11Z,14Z,17Z)/18:3(9Z,12Z,15Z))
Link: http://www.hmdb.ca/metabolites/HMDB50214
